# zalcitabine CTD 00007104

Organism: Homo sapiens
Source: Enrichr library DSigDB
Set type: genes related to a drug: targets, kinase assay hits, perturbation signatures and literature links
Resource: http://tanlab.ucdenver.edu/DSigDB/DSigDBv1.0/

Genes (15):
- ALB (albumin)
- APEX1 (apurinic/apyrimidinic endodeoxyribonuclease 1)
- DCK (deoxycytidine kinase)
- DRD2 (dopamine receptor D2)
- IL2RA (interleukin 2 receptor subunit alpha)
- MAPK1 (mitogen-activated protein kinase 1)
- MT-CO1 (mitochondrially encoded cytochrome c oxidase I)
- MT-CO3 (mitochondrially encoded cytochrome c oxidase III)
- NDUFB11 (NADH:ubiquinone oxidoreductase subunit B11)
- SLC29A3 (solute carrier family 29 member 3)
- TDP1 (tyrosyl-DNA phosphodiesterase 1)
- TFAM (transcription factor A, mitochondrial)
- TK1 (thymidine kinase 1)
- TK2 (thymidine kinase 2)
- TYMP (thymidine phosphorylase)
